Organism: Danio rerio
Source: FishEnrichr library GO Biological Process GeneRIF Predicted zscore
Set type: genes predicted for the term from their co-expression with genes already linked to it

Genes (88):
actn2b, agt, ahr2, aldh1l1, aqp3a, ar, atp1a1a.5, cat, cd2ap, cd36, cdo1, cisha, cldn15lb, cnpy1, cxcl12a, cxcr4b, dio1, dio2, dusp6, ehd1b, eif3ha, elovl2, erbb3b, esr2b, ezra,
f10, fgf20b, fgfrl1a, fhl1b, gadd45aa, gba1, ghrb, glrx2, gpx4a, grna, hnf1ba, hsd17b4, hspb7, igf1, igfbp2a, igfbp3, ihha, il6st, irf3, leg1.1, leg1.2, lyn, m6pr, mafba, marchf8,
mical2a, msrb3, myo1cb, nme2b.1, nppa, ocrl, optn, pak2a, pgk1, pkz, ponzr1, popdc2, ptpn6, rac2, rbp4, rgs2, rpl22l1, scinlb, shbg, slc12a3, slc16a7, slc26a2, slc34a2a, slc4a2a, slc9a3.2,
slco1d1, socs1a, sod1, sting1, tfa, tfr2, tm4sf4, tm4sf5, tnfrsf1a, tnnt2a, tpm4a, ush1c, vdac2

Gene set: regulation of RIG-I signaling pathway (GO:0039535)
